Organism: Caenorhabditis elegans
Source: WormBase anatomy annotations

Genes expressed here (58):
- acr-15 (Acetylcholine receptor subunit alpha-type acr-15): WBPaper00028761
- acr-16 (Acetylcholine receptor subunit alpha-type acr-16): WBPaper00028761
- ceh-10 (Homeobox protein ceh-10): WBPaper00002186; WBPaper00006180; WBPaper00060123 | enriched, WBPaper00061340; WBPaper00065841
- ceh-12 (Homeobox domain-containing protein;Homeobox protein ceh-12): uncertain, WBPaper00029115
- ceh-32 (Homeobox protein ceh-32): WBPaper00060123 | enriched, WBPaper00065841
- ceh-44 (Homeobox protein cut-like ceh-44): WBPaper00060123 | enriched, WBPaper00061340
- ceh-48 (One cut domain family member): WBPaper00060123 | enriched, WBPaper00050496; WBPaper00061340
- dmsr-1 (G-protein coupled receptor dmsr-1): WBPaper00050831
- dop-2 (Dopamine receptor 2): WBPaper00006180; WBPaper00060815
- dop-6 (G-protein coupled receptors family 1 profile domain-containing protein): WBPaper00050525; WBPaper00060815
- dpsm-1 (MATH domain-containing protein): enriched, WBPaper00050496; WBPaper00061340; WBPaper00061651
- exc-7 (RRM domain-containing protein): WBPaper00058767
- exp-1 (Gamma-aminobutyric acid receptor exp-1): WBPaper00006173
- flp-14 (KHEYLRF-amide 4): WBPaper00050496 | enriched, WBPaper00050496; WBPaper00061340; WBPaper00061651; 1 more
- flp-2 (SPREPIRF-amide): WBPaper00024197 | enriched, WBPaper00061651; WBPaper00065841
- frpr-3 (G-protein coupled receptors family 1 profile domain-containing protein): WBPaper00055102
- glr-4 (GLutamate Receptor family (AMPA)): WBPaper00060815 | enriched, WBPaper00065841
- goa-1 (Guanine nucleotide-binding protein G(o) subunit alpha): WBPaper00002141
- hot-1 (Homolog of Odr-2 (Two)): enriched, WBPaper00050496; WBPaper00061340; WBPaper00061651; 1 more
- ins-17 (Insulin-like peptide 17): WBPaper00050496 | enriched, WBPaper00050496; WBPaper00061340; WBPaper00061651; 1 more
- ins-5 (Putative insulin-like peptide beta-type 6): WBPaper00045617
- ins-7 (Insulin-like peptide 7;putative insulin-like peptide beta-type 4): WBPaper00045617
- inx-7 (Innexin;Innexin-7): WBPaper00034741
- jnk-1 (Stress-activated protein kinase jnk-1): enriched, WBPaper00050496; WBPaper00061340
- K07C11.7 (Calcineurin-like phosphoesterase domain-containing protein;UPF0046 protein K07C11.7): enriched, WBPaper00050496; WBPaper00061340; WBPaper00061651; 1 more
- K11C4.2 (Progestin and adipoQ receptor family member 3-like): enriched, WBPaper00050496; WBPaper00061340
- kal-1 (WAP-type 'four-disulfide core): WBPaper00004727; WBPaper00005236; WBPaper00006180
- lgc-38 (Gamma-aminobutyric acid receptor subunit beta): WBPaper00050266
- lim-4 (LIM/homeobox protein lim-4): WBPaper00003593; WBPaper00060123 | enriched, WBPaper00050496; WBPaper00061340; WBPaper00061651; 1 more
- lin-41 (Protein lin-41): WBPaper00061922
- lron-5 (LRRCT domain-containing protein): enriched, WBPaper00050496; WBPaper00061340; WBPaper00061651; 1 more
- magi-1 (Guanylate kinase;Membrane-associated guanylate kinase, WW and PDZ domain-containing protein 2;PDZ domain-containing protein): WBPaper00034656 | enriched, WBPaper00061340
- mir-234 (ncRNA): WBPaper00056892
- mir-48 (ncRNA): WBPaper00026781
- mod-1 (Serotonin-gated chloride channel mod-1): WBPaper00032881; WBPaper00040967
- msa-1 (uncharacterized protein): enriched, WBPaper00050496; WBPaper00061340; WBPaper00061651; 1 more
- ncr-1 (NPC intracellular cholesterol transporter 1 homolog 1): WBPaper00024550
- nkat-1 (Aminotransferase class I/classII large domain-containing protein): WBPaper00046333
- nssp-1 (DUF725 domain-containing protein): enriched, WBPaper00050496; WBPaper00061340; WBPaper00061651; 1 more
- pdf-1 (Pigment dispersing factor homolog pdf-1): WBPaper00035124 | enriched, WBPaper00061340; WBPaper00061651; WBPaper00065841
- pdf-2 (Pigment dispersing factor homolog pdf-2): WBPaper00035124 | enriched, WBPaper00061651; WBPaper00065841
- riok-1 (Serine/threonine-protein kinase RIO1): WBPaper00045385
- ser-2 (G-protein coupled receptors family 1 profile domain-containing protein;Tyramine receptor Ser-2): WBPaper00006180; WBPaper00024620; WBPaper00060815 | enriched, WBPaper00061651; WBPaper00065841
- snf-11 (Transporter): WBPaper00027352
- sra-14 (G protein-coupled receptor): WBPaper00053510 | enriched, WBPaper00065841
- srab-3 (Serpentine Receptor, class AB (class A-like)): WBPaper00053510
- srab-4 (Serpentine Receptor, class AB (Class A-like)): WBPaper00024667 | enriched, WBPaper00065841
- sre-4 (Serpentine Receptor, class E (Epsilon)): WBPaper00053510
- T06F4.1 (uncharacterized protein): enriched, WBPaper00050496; WBPaper00061340; WBPaper00061651
- unc-3 (Transcription factor unc-3): WBPaper00046563 | enriched, WBPaper00061340
- unc-30 (Homeobox domain-containing protein;Homeobox protein unc-30): WBPaper00002082
- unc-39 (Homeobox protein unc-39): WBPaper00050496
- unc-47 (Vesicular GABA transporter): WBPaper00050266
- unc-53 (Adapter protein unc-53;Calponin-homology (CH) domain-containing protein): WBPaper00005353
- Y50D4B.2 (Saccharopine dehydrogenase-like C-terminal domain-containing protein;Sacchrp_dh_NADP domain-containing protein): enriched, WBPaper00050496; WBPaper00061340; WBPaper00065841
- zig-5 (Zwei Ig domain protein zig-5): WBPaper00005064; WBPaper00006180 | enriched, WBPaper00050496; WBPaper00061651; WBPaper00065841
- ZK54.3 (MFS transporter): enriched, WBPaper00050496; WBPaper00061340; WBPaper00061651; 1 more
- ZK673.11 (Protein aurora borealis): WBPaper00059333 | enriched, WBPaper00061340

Genes expressed here: WBPaper00060123 (12):
- ceh-100 (Homeobox domain-containing protein)
- ceh-21 (Homeobox protein ceh-21)
- ceh-30 (Homeobox protein ceh-30)
- ceh-38 (Homeobox protein ceh-38;One cut domain family member)
- ceh-39 (Homeobox protein ceh-39)
- ceh-41 (Homeobox domain-containing protein)
- ceh-58 (Homeobox domain-containing protein)
- ceh-74 (Homeobox domain-containing protein)
- ceh-82 (Homeobox domain-containing protein)
- ceh-88 (Homeobox domain-containing protein)
- ceh-89 (Homeodomain-only protein)
- zfh-2 (Zinc Finger and Homeobox;Zinc finger homeobox protein 4;Zinc finger protein)

Genes expressed here: enriched, WBPaper00050496 (110):
21ur-9836, acdh-2, ador-1, B0416.3, C02D5.4, C02F5.5, C08F1.8, C09D4.4, C18A3.24, C35D10.12, clec-196, cnb-1, cnnm-5, cutl-28, dct-1, dhs-15, drn-1, exc-9, F02E9.7, F07H5.4, F11C3.1, F20C5.7, F22B5.4, F22B7.9, F22F4.5,
F25B3.4, F25H5.2, F28B12.1, F31F7.1, F32A5.4, F36G3.3, F40A3.2, F40F11.3, F40H6.2, F41B4.3, F41C3.2, F44F4.3, F46C3.4, F47B8.2, F52G3.4, F53A2.3, F54B11.5, F54E4.3, F54G2.4, F55H2.5, F56F10.2, F59E12.15, fax-1, fbxa-149, fmo-2,
fmo-5, glb-2, gpa-10, hex-4, hpo-2, inx-6, ipla-6, K09F6.13, K10H10.6, K11C4.1, klp-6, lact-4, linc-11, M03F4.12, nhr-105, nlp-34, npr-20, nssp-35, nssp-57, pugs-3, R09F10.3, rgs-1, scrm-3, sdz-9, siss-1,
sra-7, srab-14, srd-3, srd-51, srh-129, srsy-2, srt-65, sru-7, srw-68, srx-11, stn-1, svop-1, T01G1.2, T02E9.5, T05H4.4, T12A2.6, T12A7.2, T19D7.5, T22F7.4, T27E4.1, tmem-189, twk-32, tyra-3, W02H3.2, W08G11.3,
Y105C5A.1271, Y17D7C.9, Y20F4.4, Y37F4.1, Y44A6C.1, Y58A7A.5, Y73C8C.10, ZK1010.6, ZK1290.5, ZK1320.5

Genes expressed here: enriched, WBPaper00050496; WBPaper00065841 (17):
- C04E6.7 (HAD family phosphatase)
- C17H12.10 (Ion_trans_2 domain-containing protein)
- dmsr-3 (G-protein coupled receptors family 1 profile domain-containing protein)
- F46B6.2 (uncharacterized protein)
- F46C5.7 (uncharacterized protein)
- glb-28 (Globin domain-containing protein)
- gopc-1 (Golgi-associated PDZ and coiled-coil motif-containing protein)
- lgc-35 (Gamma-aminobutyric acid receptor subunit beta)
- lgc-55 (Ligand-Gated ion Channel)
- M04C7.3 (uncharacterized protein)
- neto-1 (CUB domain-containing protein)
- npr-4 (G-protein coupled receptors family 1 profile domain-containing protein)
- nssp-16 (Neuropeptide-Like Protein)
- oig-5 (Ig-like domain-containing protein)
- stg-2 (STarGazin (mammalian calcium channel) homolog)
- T01C1.4 (Ovule protein)
- twk-23 (Potassium channel domain-containing protein)

Genes expressed here: enriched, WBPaper00050496; WBPaper00061651 (4):
- dap-1 (mammalian cell Death Associated Protein related)
- F26F12.8 (uncharacterized protein)
- tpan-1 (Antitoxin)
- ZK154.6 (E5b protein;Transmembrane protein 210)

Genes expressed here: enriched, WBPaper00050496; WBPaper00061651; WBPaper00065841 (5):
atln-2 glb-10 K02F2.5 linc-104 nssp-15

Genes expressed here: enriched, WBPaper00061340 (243):
abhd-14, abts-1, acr-12, acr-9, acy-1, aex-6, aptf-2, aqp-8, arl-1, asp-4, atf-2, B0273.1, B0491.6, B0564.2, bath-31, bus-1, C03F11.4, C05C12.1, C13F10.1, C13G5.2, C14A11.6, C14B1.3, C16E9.2, C17E7.4, C17G10.7,
C25A8.5, C26D10.6, C29H12.6, C30G12.6, C31H5.5, C32E8.4, C34E10.9, C39E6.2, C40A11.4, C40A11.6, C41A3.2, C45B2.6, C46F11.6, C49C3.10, C50C3.19, C50F4.6, C52A11.3, C55C3.8, cal-2, cal-3, calf-1, cank-26, cca-1, ccdc-149, cdd-2,
cdh-4, ceh-75, cgef-1, clc-9, clec-91, cln-3.3, cnd-1, ctsa-2, cyp-29A3, D2024.1, dlc-4, dlk-1, dnj-16, efn-2, egl-1, eri-6, etfr-1, eva-1, F08F3.6, F09C6.14, F10C2.3, F10E7.9, F10E9.2, F11A10.5, F11C1.7,
F13D12.8, F14H3.3, F15B9.10, F15G9.1, F17C11.12, F21H7.5, F28E10.1, F32B5.2, F33E2.10, F36H1.11, F38B6.6, F38G1.3, F39B2.3, F40G9.18, F41F3.8, F42C5.6, F44A6.4, F44F4.15, F45E1.1, F46F11.1, F47D12.3, F48E3.2, F49A5.10, F52G2.3, F55C10.5,
F56B6.6, F57B7.2, F58F12.3, F59B2.9, far-1, far-2, fbxa-167, fbxa-54, fbxb-78, fbxb-88, fbxc-12, fkb-3, frpr-12, frpr-19, gpc-2, gst-23, gtl-1, H05C05.2, H23L24.1, his-41, his-61, hsp-16.41, hsp-70, hum-5, igcm-2,
igcm-4, K01A2.4, K05F1.6, K06A4.10, K07F5.17, K10C2.12, K10C8.4, klf-1, kmo-2, kri-1, lat-1, lelo-3, let-99, lgc-47, lin-5, lon-2, lron-3, lys-4, M117.3, M176.5, M195.2, M57.1, malt-1, marc-4, max-1,
mcm-2, mec-1, mfsd-6, mnr-1, mps-2, nex-1, nhr-126, nrps-1, nssp-60, ntfc-1, oxi-1, pag-3, par-5, parg-2, pcp-3, pei-2, pid-1, polg-1, polq-1, pqn-36, R02F2.1, R04B3.2, R08D7.5, R10D12.8, R11E3.2,
R12B2.3, rabi-1, rap-3, ric-19, ric-4, rig-1, rtcb-1, ser-6, slc-17.1, snn-1, sod-5, srh-184, srm-6, srw-23, sto-2, str-144, syx-3, T08A9.13, T10B5.4, T14B4.8, T19D12.9, T22F3.12, T23F2.3, T25B9.3, tag-180,
tag-196, tbc-18, tent-5, tppp-1, tsct-1, tsp-7, tth-1, ttr-52, twk-30, twk-39, ubql-1, unc-24, unc-36, unc-69, unc-71, unc-76, unc-79, vab-23, W01A8.6, W01C8.5, W06D11.1, Y106G6G.2, Y17G7B.22, Y17G9B.11, Y32H12A.6,
Y34D9A.8, Y48G1C.6, Y51H4A.1, Y54E10BL.3, Y57G11C.22, Y59C2A.1, Y71G12B.35, Y73B6BL.23, Y73F8A.5, Y82E9BR.19, ZK105.3, ZK105.6, ZK131.11, ZK287.1, ZK418.11, ZK742.6, ZK863.1, ztf-6

Genes expressed here: enriched, WBPaper00061340; WBPaper00061651 (8):
- ben-1 (Tubulin beta chain)
- chdp-1 (Calponin homology domain-containing protein)
- lntl-1 (LIN-24 (Twenty-four) Like)
- mec-12 (Detyrosinated tubulin alpha-3 chain)
- sbt-1 (Neuroendocrine protein 7B2)
- snt-4 (C2 domain-containing protein)
- tba-1 (Tubulin alpha chain)
- ubh-1 (Ubiquitin carboxyl-terminal hydrolase)

Genes expressed here: enriched, WBPaper00061340; WBPaper00065841 (22):
C10A4.3, C34F6.11, cdka-1, cutl-19, F20D6.8, F35H12.6, F54B3.2, fbxa-137, frpr-13, glb-32, H43I07.4, iglr-3, nep-26, nlp-9, npr-35, pdfr-1, sem-4, srx-115, unc-40, unc-77, zag-1, ZC487.1

Genes expressed here: enriched, WBPaper00061340; WBPaper00061651; WBPaper00065841 (5):
tbx-2, nssp-23, F54B3.4, nrsn-1, unc-104

Genes expressed here: enriched, WBPaper00061651 (28):
twf-2 hsp-4 rpl-38 ZK792.7 sup-1 pghm-1 gdi-1 rps-28 rps-12 aip-1 ahcy-1 rpl-39 ftt-2 C34F6.10 madd-4 C15H9.9 vha-2 Y43F8B.2 Y41C4A.17 cab-1 T19H5.4 Y94H6A.10 frm-10 rpl-41.2 gst-1
xbp-1 rpl-29 rpl-37.1

Genes expressed here: enriched, WBPaper00061651; WBPaper00065841 (23):
cua-1 DH11.5 egl-21 egl-3 flap-1 gnrr-2 hex-1 ida-1 ins-1 K01A12.2 kpc-1 linc-5 nkb-3 nlp-14 nlp-21 nlp-49 nlp-50 nssp-72 nssp-80 pgal-1 R01H2.7 T01A4.9 Y55B1BR.6

Genes expressed here: enriched, WBPaper00065841 (108):
gnrr-4 K06B4.4 glb-24 nssp-84 tbc-8 clp-4 F53C3.4 F53C3.3 K03B8.6 B0207.2 deg-1 K09F6.9 nssp-12 sprr-1 snt-2 rpl-42 enu-3.1 Y43F8B.11 shw-1 F57H12.5 mboa-1 gon-1 glb-19 glr-2 npr-24
sol-2 nlp-101 chtb-1 C16D9.9 best-19 eff-1 B0563.6 glrx-10 npr-14 ZC266.1 ksr-2 C45G9.8 acbp-7 pgp-6 F39H12.3 maf-1 F59A6.2 frpr-10 C02D4.12 C08B6.10 K09F6.10 gst-31 mgl-2 Y43F8B.9 cccp-1
nssp-32 sru-5 srx-85 Y48C3A.5 lge-1 glr-5 fdr-1 F56F11.1 F35D11.3 slc-17.5 npr-45 unc-5 F14D7.4 hecw-1 ace-3 npr-43 ser-3 Y54G2A.10 des-2 Y18H1A.18 F54F12.2 nlp-15 attf-6 F54C9.7 ZC21.6
K07D4.5 Y54H5A.2 lgc-12 gbb-1 tsp-20 nep-2 C34C6.3 lron-6 hpo-30 F54G2.2 fbxb-85 rig-6 lgc-31 plx-2 F53C3.6 ugt-57 his-70 tyra-2 ZK1067.4 dmsr-8 daf-10 Y76B12C.9 nhr-6 R13H7.2 AH9.4
Y44A6D.6 vab-8 amt-3 F58H10.1 C09E7.10 mlt-10 nssp-33 T20F7.5

Structure: RID
Neuron class of one ring motoneuron, projects along dorsal cord, innervates dorsal body muscle.
Identifier: WBbt:0003938
Parent terms: is a interneuron; is a motor neuron; is a head neuron; part of dorsal ganglion
